Compound: Barbituric acid derivative
Species: Homo sapiens
Database: DSigDB
Evidence: Therapeutic Target Database

Inhibitor (4):
GABRA1, GABRA2, GABRA3, GABRA5

Antagonist (3):
- CHRFAM7A (CHRNA7 (exons 5-10) and FAM7A (exons A-E) fusion)
- CHRNA4 (cholinergic receptor nicotinic alpha 4 subunit)
- CHRNA7 (cholinergic receptor nicotinic alpha 7 subunit)
